microRNA set: negative regulation of hyaluronan biosynthetic process
Species: Homo sapiens
Database: miEAA, miRPathDB GO Biological process mature

microRNAs (2):
hsa-miR-324-3p, hsa-miR-574-3p
